# extrinsic component of external side of plasma membrane

Organism: Rattus norvegicus
Source: Gene Ontology annotations
Aspect: cellular component
Evidence codes: IDA direct assay

The component of a plasma membrane consisting of gene products and protein complexes that are loosely bound to its external surface, but not integrated into the hydrophobic region.

Genes annotated directly (2):
- Apoe (apolipoprotein E): located in, IDA PMID:7616121
- Arsa (arylsulfatase A): located in, IDA PMID:15503159

Identifier: GO:0031232
Synonyms: extrinsic to external leaflet of plasma membrane
Parent terms: is a extrinsic component of plasma membrane; part of external side of plasma membrane
